Organism: Homo sapiens
Source: MSigDB 2026.2.Hs, GO biological process

Members (439):
ABL1, ACIN1, ACTB, ACTL6A, ACTL6B, ADAM10, ADAM17, ADAM8, ADGRG3, ADIPOQ, AGER, AICDA, AIRE, AMBRA1, ANXA1, AP3B1, APCS, APP, AQP8, ARID1A, ARID1B, ARID2, ARID3C, ASCL2, ATF2,
ATM, ATP7A, AXL, BATF, BATF2, BATF3, BCL6, BLNK, BMI1, BMP4, BRD2, BRD4, BRD7, BTK, BTNL3, BTNL8, C1QC, CALCA, CAMK4, CASP8, CBFB, CCL19, CCR2, CCR6, CCR7,
CD1D, CD2, CD27, CD28, CD3D, CD3E, CD3G, CD4, CD46, CD69, CD74, CD79A, CD79B, CD80, CD86, CD8A, CDC42, CDH17, CDK6, CDKN2A, CEBPB, CEBPG, CFB, CFLAR, CHD7,
CLCF1, CLEC12A, CLPTM1, CR1, CR2, CRACR2A, CRTAM, CSF1, CSF1R, CSF2, CSF3, CTLA4, CTNNBIP1, CTSL, DCAF1, DCSTAMP, DDRGK1, DHRS2, DLL1, DLL4, DNAJB9, DOCK10, DOCK11, DUSP10, ENTPD7,
EOMES, EP300, EZH2, F2RL1, FADD, FANCA, FCGR2B, FCRL3, FES, FLT3, FLT3LG, FNIP1, FOS, FOXJ1, FOXN1, FOXO3, FOXP1, FOXP3, GAS6, GATA3, GLI2, GLI3, GPHRA, GPHRB, GPR183,
GPR65, GPS2, HCLS1, HDAC4, HDAC5, HDAC9, HHEX, HLA-B, HLA-DRA, HLA-DRB1, HLA-G, HMGB1, HOXA7, HSF1, ICOS, ICOSLG, ID2, IFI16, IFNA2, IFNB1, IFNG, IFNL1, IGHE, IGHM, IHH,
IKZF1, IKZF3, IL10, IL11, IL11RA, IL12B, IL12RB1, IL15, IL18, IL18R1, IL18RAP, IL1A, IL1B, IL1R2, IL1RAP, IL2, IL20, IL20RA, IL20RB, IL21, IL23A, IL23R, IL27, IL2RA, IL2RG,
IL31RA, IL33, IL33R, IL34, IL36B, IL4, IL40, IL4I1, IL6, IL6R, IL6ST, IL7, IL7R, INHA, INHBA, INPP5D, IRF1, IRF2BP2, IRF4, IRF7, IRF8, ITGA4, ITGB1, ITK, JAG2,
JAK1, JAK3, JMJD1C, JUNB, KAT2A, KAT5, KAT7, KCNK18, KIT, KLF6, KLHL25, KLRC1, KMT2A, LAG3, LAPTM5, LCK, LEF1, LEP, LEPR, LFNG, LGALS1, LGALS9, LIF, LIG4, LILRB1,
LILRB2, LILRB4, LMBR1L, LOXL3, LRRC8A, LY6D, LY9, LYL1, LYN, MALT1, MDK, MEN1, METTL14, METTL3, MFNG, MIR125B1, MIR145, MIR21, MIR223, MIR30B, MIR486-1, MMP14, MMP9, MR1, MS4A1,
MSH2, MT1G, MTOR, MYB, MYC, MYH9, NCAPH, NCKAP1L, NFAM1, NFATC3, NFE2L2, NFIL3, NFKBID, NFKBIZ, NHEJ1, NKAP, NLRP3, NOTCH2, NPM1, NR3C1, NRROS, OPA1, PARP1, PAX5, PBRM1,
PBX1, PCID2, PCK1, PDE1B, PDE2A, PDP2, PF4, PHF10, PHF14, PIK3CD, PIK3R1, PIK3R2, PIK3R3, PIK3R6, PIR, PLCG2, PNP, POU2AF1, PPARG, PRDM1, PRDM16, PRELID1, PRKCA, PRKCZ, PRKDC,
PRR7, PRTN3, PSG9, PSMA1, PSMA2, PSMA3, PSMA4, PSMA5, PSMA6, PSMA7, PSMB1, PSMB10, PSMB11, PSMB2, PSMB3, PSMB4, PSMB8, PSMB9, PTCRA, PTGER4, PTK2B, PTPN2, PTPN22, PTPRC, PTPRJ,
QKI, RABL3, RAG1, RAG2, RARA, RASGRP1, RC3H1, RC3H2, RELB, RHOA, RHOH, RIPK1, RIPK3, RORA, RORC, RSAD2, RUNX1, RUNX3, RXRA, SART1, SCART1, SEMA4A, SFRP1, SH3RF1, SHH,
SIRT1, SLAMF1, SLAMF6, SLAMF8, SLC25A5, SLC39A7, SLC4A2, SMAD7, SMARCA2, SMARCA4, SMARCB1, SMARCC1, SMARCC2, SMARCD1, SMARCD2, SMARCD3, SMARCE1, SMC2, SMC4, SOCS1, SOCS3, SOCS5, SOD1, SOX12, SOX13,
SOX4, SPI1, SPIB, SPINK5, SPN, ST3GAL1, STAT3, STAT4, STAT5A, SYK, SYVN1, TAOK3, TBK1, TBX21, TCF3, TCF7, TESPA1, TGFB1, TGFBR2, THEMIS, THOC5, TLR2, TLR9, TMEM131L, TMEM176A,
TMEM176B, TMEM98, TNFSF13B, TNFSF18, TNFSF4, TNFSF8, TNFSF9, TOP2B, TOX, TPD52, TRAF3IP2, TREM2, TRIB1, TRPM2, UBD, UCP2, USP44, VCAM1, VEGFA, VNN1, VPS54, VSIR, XBP1, XRCC6, YY1,
ZAP70, ZBTB1, ZBTB16, ZBTB35, ZBTB46, ZBTB7A, ZBTB7B, ZC3H12A, ZC3H8, ZFP36L1, ZFP36L2, ZFPM1, ZMIZ1, ZNF683

Set: GOBP_MONONUCLEAR_CELL_DIFFERENTIATION
mononuclear cell differentiation
Exact source: GO:1903131
